Organism: Mus musculus
Source: Enrichr library JASPAR PWM Mouse 2025
Set type: genes with a predicted binding motif of a transcription factor near the promoter
Resource: https://jaspar.elixir.no/

Genes (2499):
Gpr101, Or2a14, Txlna, Cd164l2, Ttc13, Yjefn3, Kansl1l, Sh3pxd2b, Rrp7a, Depdc1a, Gpatch1, Ap5b1, Kcnj14, Gdf10, Fancg, Hspb2, Rprm, Mroh2b, Clec4g, Atg13, Mdga1, Eng, Adrm1, S1pr2, Xab2,
Fcer1g, Tnnt3, Nudt18, Vcf2, Slc39a5, Crybb3, Klhl30, Trnp1, SULT1C4, FAM236B, Nsun3, Aldh9a1, Anp32a, Cyp1a2, Prdm2, Dcaf6, Unc93a, Dazl, Shroom2, Dynlrb1, Nphp3, ZNF34, Gpr139, Rnf223, Atp6v0d1,
Unc13d, L3hypdh, Hpn, Asb16, Vgll2, FAM9B, OR14A2, Gsx1, Wdr27, Clpsl2, Zfp354a, Aunip, Slc22a7, Spsb3, Micall2, Trappc10, Scn7a, Tmem184b, Mycbpap, Rcan1, Zfp654, Cacng5, Cd200, Haus6, Prkd2,
Per2, Capn11, Slc30a10, Arrdc5, Plet1, Ddx18, Klhl15, Dsc3, Prickle1, Nsmaf, Tmem176a, Myo3b, Surf4, Flna, Foxd3, Cdc25c, Cd2, OR14C36, Lyg2, Ppip5k1, Itgb2, Sfrp1, Atp2c2, Nlrp4e, Tacr1,
Sptlc1, Stat5a, Senp6, ZNF845, Tmem86b, Pdilt, Nell2, Nanos2, Mrm1, Ciart, Pyy, Nipsnap2, Cars2, Fdx2, Ankrd11, Tacc1, Medag, Evi5, Klhl35, Slc35a4, Pcsk4, Mmel1, Or8k3, Trpm2, Oxtr,
Esf1, Mocs1, Hormad1, Psma5, Klk1, Ccm2, Rnf224, Itgb1, Stk33, Wfs1, Ppp4r3a, Cdk18, Trmt1l, Atpaf2, Nudt15, Fam114a1, Grik5, Fam53c, Tgfb1, Slc26a6, Hipk2, Lnx1, Hsf1, Zfp672, Ano9,
Cd22, TNFRSF10D, Sap18, Gtf3c6, Wnt7b, Eif4g2, Ddx19a, Mamstr, Ldoc1, OR51C1, Galnt6, Mbd4, Ldlr, Pgap2, Lbp, Rps7, Cwf19l1, Tex28, Kiss1, Lrrn2, Kctd21, Sltm, MORC2, Dnaaf6, Cdc42ep4,
Pom121, Csrp1, Zmym4, Cfap251, Tnfaip2, CYP2A7, Nsf, Rbm34, Pnkd, Ppp2r2c, Cimip2b, Pttg1, Oard1, Ythdf1, Clpp, Cdc34, Rora, Gata2, Ncaph2, Znrf4, Gdnf, Pibf1, Isyna1, SLC25A52, Sptb,
Arl14ep, Fxyd1, Tnk1, Bicral, Chd6, Trrap, Rad51ap1, Lcat, Gnb1, ZNF831, Ttc9c, Kif1b, Taok1, Efemp2, Pde6g, Tox4, Lhx6, Nrtn, Cdh23, Cend1, Tnfrsf12a, Apbb3, Polr2d, Sncb, Mmrn2,
Adam15, Tex54, Ttbk2, Kcnn1, Dpysl4, Ndufaf2, Lgi1, Mrpl23, Jmjd4, Slc16a7, Cabcoco1, Bcl2a1a, Nrip3, Klhdc9, Smim35, Snx6, Elovl4, Spcs3, Or2y1, Vsig2, Prkar1b, Shfl, Amer3, Arl4d, Arl6, Rmi1,
Ube2l6, Pgm5, Zfp62, Retn, Btbd7, Ecm2, Slc17a4, Rp1l1, Prrt2, Eya2, Gdpd1, Plekhj1, Rab11a, Cables2, HLA-DOA, Fasn, Eef2, Slc6a5, Pspn, Spmip6, Mmp14, Ddr1, Ttc38, Nprl2, Pdha1,
Usp46, Ndst1, Rbbp8nl, Hs6st1, Rcn3, Leprot, Naif1, Nacc2, Dsg1a, Lmod2, Med19, Myo1d, Eif1ax, Pik3ap1, Kdg4, Clasp1, Cox7a2, Itih3, Gcdh, Slc26a9, Srgap2, Wbp2, Rcl1, Fabp9, Rac2,
C1ql4, Myl7, Zc3h3, Hnrnpab, Fam13b, Cap1, Hsd3b1, Grifin, Ddx50, Fbxo44, Sardh, Cib4, Araf, Plpp2, Colec11, ZNF274, Cmc4, Kcnh6, Nlrc4, Pccb, Cpsf4l, Jph3, Hsp90ab1, Hook2, Tll2,
Ccdc57, Slc11a1, CCL21, Trip12, Treh, Cmtm8, Alkbh3, Ggnbp2, SERPINA3, DNAH7, Slc12a3, Cdk2ap1, Spryd4, Lmntd1, St6galnac3, Pnma8a, Pgm3, Rpusd3, Sh3tc1, Ccdc117, Brwd1, Tns1, Sc5d, Col6a6, Tcf3,
Sh2d5, Septin14, OR5P2, Abcd4, Fate1, Fsd1, Hsd17b8, RNASET2, Rin1, Phtf1, Canx, Klc3, Derl2, Rasgrf1, Cln8, Setdb1, Zpbp2, Fahd1, Hmgn1, Asb5, Tspan1, Tmcc1, Muc6, Cd79a, Crtc3,
Ndufaf8, Rwdd2a, Vrk3, Fbh1, Nrcam, Jpt1, Dennd5b, Rreb1, Syne3, Cbl, Pacs1, Myo1b, Metap1, Slc22a12, Sh2d6, TCL1B, Ctxn1, Mc1r, Ddx56, Hoxb2, KRTAP4-5, Grina, SLFN12L, Bid, Scgb1a1,
Or4c12, Tmem126b, P2ry1, Dusp8, Il7, Mlkl, Bcl2l11, Klrc1, Magix, Ulk4, Col6a1, Nkx2-1, Inhca, Gpnmb, Rnd3, Pdzd2, FTL, Vps13a, Wwc1, Hnrnpa0, Tubg1, Actrt3, Arsi, Agxt, Flt3l,
Cdc73, Atp8b2, Cacna1b, Wfdc1, Stat5b, Optn, Mims1, Rnf123, Fam53b, Best3, Enpp7, CENPS-CORT, Raph1, Fpr2, Ostc, Arrdc1, Klhl40, Ass1, Siglec15, Aurkaip1, Dlx3, Tgfbr3, Synpo2l, Slc3a1, Vps26a,
Stat4, Myl6b, Taf1d, Wars1, Irgm1, Csrp3, Smim3, Fam178b, Trim36, Neurl1b, Mocos, C5ar1, Gtf3c3, Rex1bd, Zbtb7c, Pm20d2, Rtf2, Calhm1, Cox5b, Abhd14a, Slc2a6, Pcdh8, Psme2, Babam2, Sycp3,
OR10AG1, Hes7, Rnmt, App, Angpt4, Kif20a, Hspb6, Amh, Kcnmb3, Sec24b, Col9a2, Vpreb3, Ccdc124, Aldh1l1, Tirap, HCAR3, F2r, Cep295nl, Pdcd10, PWWP4, Col16a1, Fan1, Rps15a, Stmn1, Tomm70a,
Egr2, Pla2g6, Uroc1, GTF2H2C, Lonrf2, Mapk10, Chuk, Egfl6, Slc7a8, Sart1, Slc38a7, Acot1, Foxn4, Arhgap22, Txlng, Nt5dc2, Qrfp, Themis2, Calml4, Dgkg, Med31, Dapp1, Sema4b, Lrrc4b, Mcfd2,
Srl, Qng1, Pkp1, Pdlim7, Nkiras2, G3bp2, Ybey, Hebp2, Ptgds, Prss38, Adamts15, Mageb6-ps, Prlh, Shank3, Prss2, Cpsf2, Catsperg2, Pop5, Gpatch4, Entpd4, Wfdc13, Ngf, FAM25G, Ccdc88b, Vstm2b,
Prl, Prmt6, Inmt, Zfp74, Tmem39b, Pcdha10, Adap2, Angptl2, Dda1, Klf18, Timm13, Rims4, Fstl3, Ccl27a, Tmem214, Zc3hav1l, Potefam1, Col4a3, Nmur1, Krt5, Galr2, Smad1, Atat1, Mis12, Fam151a,
Slc35b3, Igfbp6, Tmprss9, Kdm6a, Map3k9, Arl4a, Apaf1, Prkcsh, Fgfr3, Dido1, Cripto, Vrtn, Prdm11, Skap2, Ccdc13, Dtd1, Drosha, Tecr, Ghsr, Tacr2, Tyrobp, PCDH11Y, Terf2, Sirpb1a, Thy1,
Ctsd, Vwa1, S100a9, Twf2, Sugct, Ndufaf5, Hsd11b2, Cradd, Cracr2a, Abhd8, Tcta, Morf4l1, Wdr4, Ltk, Hexd, Atad2, Degs1, Liat1, Zbtb47, Sec61g, Timeless, Pcif1, Cpap, Stk39, Nob1,
Ark2c, Cyp2r1, Ppp1r9b, Fgf3, Prr15, Rpl35, Srpx2, Ska3, Txndc17, Cks2, Prnp, Slc37a4, Col6a3, Usp35, Phf11, Mgat4b, Pdia2, Plppr3, Zhx2, Vwa3a, Dio3, Scamp1, Rlf, Hes3, Pbx4,
Ccdc27, Sack1d, Ferry3, Orai2, Ccnb1, ZNF892, Rec114, Rnf212, Tbce, Sycp2, Lpar5, Lrrc10b, Cxcl12, Golga7, Rffl, Or4d10, Acsl4, Ell2, Fam98c, Dtx3, Csta1, Tmem123, Syde1, Igflr1, Sqstm1,
Rnf149, Hax1, CHD9NB, Rragd, Arpc1a, Haus7, Hamp, Cldn12, Il9r, Camk2a, Gpx4, Dnpep, Slit3, Itfg2, Rims1, DEFB116, Pgghg, Rpl11, Homer2, Dnajc11, Cdk6, Ap1b1, Sim2, Hdac10, Rbfa,
Cib3, Lrrc74b, DEFB105B, Hmbox1, Tm9sf3, Arv1, Mpp2, Srms, Tgfbr2, Ptar1, Gsdmc, Trim41, Psph, Galp, Etf1, Pbx2, Carmil2, Svs3a, Dkk3, Lgi4, Mccc2, Ptprn, Chct1, Nkd2, Il11,
Slc7a1, Ubxn6, Ms4a3, Synpo, Smpd3, Smap2, Mocs2, Dusp22, Parp10, Slc10a7, Loxhd1, Oas1b, Nek3, Prkcd, Or4d1, Zfp385a, Pms1, Nubp2, S100a6, Tmem222, Smim39, Nudt21, Bmpr2, Col1a1, Fxyd3,
RBAK-RBAKDN, Fbxo11, Spam1, Hpcal4, Gon7, Lpin1, Anks6, Aldh3b2, Amdhd2, Rcan2, Kcna3, Ly6d, Kcnh8, Samd12, Arhgef25, Adissp, Dbx2, Hbegf, Spag1, Pafah1b3, Fbxo36, Dpep1, Shf, Dlc1, Pi4ka,
Hnrnpc, Clic1, Czib, Trmt11, Slc24a3, Camk4, Hsph1, Qsox1, Hmgb4, Plekha2, Pou2af1, Phf12, Slc6a3, Ndufb8, C1qtnf1, Clec2d, Stx1b, Stoml1, CLDN34, Ssh3, Rtl6, Prelid2, Caprin2, Cnot6, Tcerg1l,
ZNF561, Fam20b, Prap1, Kng1, Efemp1, Helz2, Slamf9, Carhsp1, Slamf7, Or10q1, Vrk2, Cdc16, Tm4sf20, Rnaseh2a, Pcdhb16, Lmod1, Lamp2, Tex30, Dusp11, Prr35, Nr2f1, Misp, Ap3b2, Zscan5b, Gucy1b1,
Meox1, Taf9, Arpc5, Pla2g2c, Hras, Psat1, Chac1, Siae, Gimap5, Camkk2, Myo15b, Sh3bp5l, Kdelr3, Recql4, Glyctk, Myl3, Crx, Atg9b, Or51q1, Ift25, Arf4, Bpnt1, Top2b, Plp2, Rarg,
Hexa, U2surp, Rbks, Cxcl3, Adgra3, Mrps34, Unc93b1, LY75-CD302, Abcg5, Adra1d, Rgs2, Idua, Slc32a1, Ptpmt1, Fam111a, Rasa3, Spem2, Ccdc187, Mtcl2, Farp2, Fos, Sepsecs, Ebf4, Prdm15, Eef1akmt1,
Bglap, Lrtm2, Pik3c3, NPY4R2, Spata18, Timm17b, Hecw2, Dyrk2, Efnb3, Tspear, Htra4, Adi1, Tspoap1, Otog, Rabep1, Mtarc1, Dnajc5, Lingo3, Ppp1r1b, Selenoo, Arfgef2, Tdo2, Mcub, Dcbld1, Apoc1,
Pip4k2b, Cldn25, Ext2, Sp5, Msmo1, Glt8d1, Wfikkn2, Slc7a10, Fbxl8, Zmym3, Tnfaip8, Abcd2, Greb1l, Col25a1, Lcn8, Nup54, Brsk1, Daglb, Slc25a25, OR4X2, Rnf144a, Ica1, Alg10, G6pc2, SPATA31F1,
Lrif1, Mpz, Rimbp2, Slc13a2, Kat7, Xiap, Lzts3, Cdc42bpg, Ppef2, Slc39a14, Gli1, Brdt, Lmbr1, Vezf1, Gar1, Klf12, Lrcol1, Mipep, Lrig1, Luc7l3, Ptges2, Myl2, Fkbp11, Ipo13, Ppl,
Cd209a, Acvr1c, R3hcc1, Saa4, Lmo1, Plxnb2, Arrdc4, Mbd5, Aktip, Tafa3, Bahd1, Ablim2, Ergic1, Tnfsf12, Ppil3, Gga2, Bbx, Nova2, Atp8a1, Antxr2, Polr2e, Gtf2i, Prdm14, Zfp422, Pabpc4l,
ZNF395, Pmepa1, Chd3, Dcaf15, Kcp, Draxin, SLCO1A2, SIAH1, Rrp1b, Hmx2, Kmt2d, Il2rb, Surf2, Rflnb, Snx9, Rlim, Fbxo40, Mrgprx1, Dnm1l, SPIN2B, Rhoa, Sdhd, Cfap73, Wdr25, Rprml,
Zbtb34, Nabp2, Defa6, Pcbp4, Lgi2, Cdh17, Tmem97, Pts, Rdh16, Tmem134, Kpnb1, Rbm39, Bag2, Brf2, Fkbp1b, ZNF780A, LGALS14, OR2AJ1, Zbtb16, Slc31a1, Ube3b, Spint4, Stk11, Gspt1, Memo1,
Ltn1, Ddx25, Habp2, Hsd17b12, Pde1b, Spem1, Katnal2, Mtif2, Auts2, Gsk3b, Mrpl55, Pla2g2a, Slc26a5, St6gal2, Glmn, Guca1b, Sptbn2, Tomm20l, Cox6b2, F2rl1, Or4c11, Tiam1, Antxrl, Hspa13, Mta1,
Csnk2b, Rap1b, Irs2, Zbtb44, Ctdp1, Tom1l1, Tfcp2l1, Pgm2, Acadm, Birc3, Numbl, Kif9, Rab43, Irak1bp1, Nr4a2, Uqcc1, Ccer2, Klrb1, Ccdc87, Prr36, Crh, Kif7, Dusp9, Cimip4, Ubtfl1,
Galnt18, Scmh1, Ubl4a, Hapln3, Slc35f4, Rimklb, Ccdc159, Strip1, Grin2a, CLCA4, Atp6v0b, Keap1, CYP4F12, Gmeb2, Kif5a, Ltbp4, Lgalsl, Cenatac, Ahcy, Slc35g2, Nfya, ZNF853, Tfip11, Marchf9, Hdlbp,
Vps35l, Rabggtb, Psmf1, Sf3a2, Skic3, Myadm, Pde1a, Radx, Myh6, Caly, Ttf2, Sorcs3, Hgsnat, Kcnk16, Arl8a, Arsa, Socs5, Tbc1d24, Tmem183a, Atp2b3, Clcnka, Swt1, Lsm2, Lonp1, Tcf20,
EIF2S3B, Ankrd39, Lrrc14, GUCA1ANB-GUCA1A, Prph2, Rcc2, Ncs1, Dph3, Tmem38a, Ifit1bl2, MS4A6A, Zfp575, Dnaaf8, Grm7, Mcrip1, Mrpl32, Baiap2, Hspe1, Asf1a, Arhgap25, Ascl5, Heyl, Soat2, Ube2z, Col4a4,
Pkd1, Rapgef5, Sppl2c, Pdgfd, Retreg3, Rxfp4, Shox2, Grm2, Spcs1, Gucy1a1, Lratd1, ZNF469, Sdhc, Rbm15, Tpd52, Nfe2l1, Mdk, Krt24, Rpia, Yipf1, Adam8, Ung, Zfp82, Cers6, Depdc7,
Scai, Tceal6, Ccdc50, Mcm4, Arhgap21, Nxph1, Pxmp2, Micos13, Tdrp, Pikfyve, Snx14, Stoml2, Gls2, Arc, Ptk6, Telo2, Ache, Pum3, Tex46, Fhip2b, Fam8a1, Prkag3, Nfe2l2, Astl, Cd300c,
Sdr42e1, Padi4, Zfp641, Smchd1, Cdk4, ALPP, Apol7a, Ccng2, Shisa4, Tex2, Zfp316, Oxt, Tmem256, ZNF747, Kbtbd2, Tesc, Tlcd3b, Or5b3, Asb1, Mycbp2, Lamp1, Tagln2, Cers1, Per3, Ifit3,
Arhgef10l, Kptn, Dus2, Rpp21, Mki67, Cacybp, Rnf152, Mmp12, Gstm1, Ppy, Usp11, Fgr, Ntaq1, Tspan3, Mx1, Klhl38, Adgrd1, Klhdc8a, Mbtps2, Cd209b, Qser1, Snai3, Extl3, Klhl18, Slc39a11,
Dhdh, Niban3, Ahcyl1, Nlrp3, Pard6a, Hoxa1, Twist1, Zbed4, Prkcg, Optc, Mast2, TCP10L, TAAR8, Pdcd7, Naaladl2, Sigirr, Phyhd1, Tmem91, Lmo7, Spmap2, Nck1, Sec14l2, Ranbp1, Wdr86, Mms19,
Ap1g2, Fam174c, Sptbn4, Slc10a4, PRAMEF7, Spmip1, Khnyn, Afap1l2, Cage1, Tuba4a, Eddm3b, Ip6k2, Hpx, Slc25a22, Fam217a, Pigu, Camta1, Dars1, Nup98, Gprin2, Trim15, Rab40b, Zfp518b, Dock11, Alyref,
Bex2, Chd1, Cryab, Dpp4, Mapkapk5, Tnik, Ube3a, Psmc4, Rnf138, Krt16, Rtl1, RBMY1D, Steap2, Dhcr24, Alg13, Htr3a, Arap1, Susd5, C4bp, Slc10a3, Wdr83, Rras, Gpr3, Tars1, Serpinf1,
Ubac2, Prss22, Pcyox1, Fah, Tyr, Cdc42ep2, Mst1r, Rpl15, Taf7l, Prps1l1, Map3k7, Tmem100, Susd6, Emilin2, Eif3d, Haao, Tmem176b, Spocd1, Cabp4, Trpm5, Adar, Cnot1, Sectm1b, Tspan14, Pqbp1,
Dsg2, Bcam, Tmc8, Cela3a, Prx, Ezh1, Prr22, Mcm6, Ppp4r3b, Amz1, Rab5a, Fat2, Prkdc, Tnnc2, Mrpl40, Prom1, Rnaseh2c, ZNF121, Mphosph6, ZNF724, Ddo, Aff2, Atp12a, Pcnx2, Fabp5,
Acd, Cfap99, Msh2, Obsl1, Lhcgr, Chn1, Slc7a6os, Adgrf4, Sel1l3, Krt80, Pip5kl1, Uxt, Glyat, Cbln3, Chmp2a, Thrb, Usp51, Trim3, Snurf, Rad23a, Piwil1, CCT8L2, Kcnip1, Smim38, Apob,
Nt5c1a, Dedd2, Slc5a10, Pogk, Nt5c, Cep15, DEFB128, Aoc1, Pdzd4, BOD1L2, Lime1, Smap1, Susd2, Srsf6, Acot9, Pxdn, Pabpc1l2b, Tmem41b, Selplg, Ccn3, Ttc23l, Hsp90b1, Ttc3, Eif4a3, Etnppl,
Nipa1, Pou5f1, Il6ra, Extl2, Higd1a, Ang, Poc1b, Ptprcap, Il17f, Fiz1, Mat1a, Fhl2, Nphs1, Rgn, Cilk1, Arhgdig, Cstb, Zscan18, Bnip3l, Uap1l1, Capn2, Dmtn, ZG16B, Tmem51, Fbxo31,
Suz12, Rgs17, Percc1, Ace, Ifnl2, Bloc1s5, Bud31, Dpep2, C4a, Cnnm2, Ep400, Tesmin, Ythdf2, Ank2, Wdr20, Podxl, Becn1, Cyp4f18, Otol1, Iqcf3, Zmynd8, Stap2, Tfcp2, Dhx9, Paqr4,
Vim, Arhgap39, Hfm1, Nlgn1, Pigq, Trank1, Ppp5c, Thrsp, Top2a, Gtpbp4, Ly86, Rnase1, Guk1, Kcnip2, Scarb1, Emp2, Flii, Chek1, Calm1, Cpsf1, Ddias, Rnf26, Gmcl1, Spns1, Slc23a3,
Xkr8, Tsc22d4, Ankrd55, Tpsb2, Riok1, CHRFAM7A, Gprasp3, Map7d3, Or5m3, Prps2, Erbb3, Ppfibp1, Tnfrsf14, Mrpl53, Fgfr2, TAS2R14, Ube2m, Emx2, Lama5, OR5T3, Cercam, Zdhhc23, Fcho2, Flt1, Bcl11b,
Lmf2, Anxa3, Cyp51, Dmap1, Kansl3, Cacna2d1, Tmem98, Foxj1, Itgb8, Dmtf1, C2cd4c, Cacna1e, Gtf2f2, Abhd1, Marcks, Nkx6-3, Proser3, Pck1, Kcne1, Ccdc71l, 4833439L19Rik, Spsb1, Nppc, Haus8, Thg1l,
Mllt6, Spryd3, Gbp6, Abi1, Kbtbd13, LIMS3, Ethe1, Rnf41, Mpc2, Zfp551, Aldh1a2, Cpe, ZNF444, Gpr39, Fads6, Selenop, Kcnc1, Cpt2, Tac4, Naaladl1, Brs3, Cdpf1, Mlec, Tex13b, Fgd5,
Smyd2, Or51e2, Adap1, Akr1b10, KRTAP4-3, Rimoc1, Psmg1, Gtf2b, Angpt2, Acaa1a, Cgn, Tnfaip6, Osbpl9, Stox1, Brd8, Pou6f1, Hnrnpul2, Cgas, Atp5f1d, Socs4, Gadd45a, Sf3b1, Slc8a2, Rnf31, Ripor1,
Znhit3, Ugp2, Bin2, Eef1akmt3, Ldhd, Comt, Ndufv3, Abcb10, Cd93, Fermt1, Anxa5, Tor1a, Styk1, Kcnk7, Zbtb48, Antkmt, Erc2, Btk, Lynx1, Ttll11, Ttll2, Ttc7, Nlrp1a, Acss3, Hcrt,
OR7E24, Itgax, Acss1, Sbk1, Arf3, Rnf144b, Vapb, Xpo6, Pank3, Reep2, Pus3, Hspa2, Ccdc141, Bbs1, Abcb6, Tpm1, Ltbr, Rab33a, Hhatl, Rad21, SSX4B, Spop, Syngr3, Spib, Dmbx1,
Inafm1, Adpgk, Krt14, Abcg1, Prmt7, Myo7a, Septin2, ZNF597, Fam234a, Sgca, Cyb5r1, Slc29a3, ZNF248, Ddn, Kcnj6, St8sia6, Ksr2, Kif17, Tcf7l1, Camsap1, Mras, Clptm1, Tmtc1, Bcl3, Stat3,
Klk6, Krt9, Or56a4, Erich1, Cpvl, Htr7, Gapdhs, Tmed10, Capn9, Emp3, Zfp365, Sec14l4, Sqor, Ormdl1, C1s1, Aif1l, Catsperq, Tk2, Cpt1b, Psapl1, Esrp1, Ccdc28b, Depp1, Camk1, Prss27,
Adgrg3, Pcbp3, Tagap, Ptf1a, Frem1, Cxxc5, Suds3, Zbtb8b, Asb7, Tarbp1, Lrrc42, Ecd, Anks3, St8sia1, Pard3, Scml4, Scaf1, Cfap206, Cadm3, Igf2bp1, Dnajb8, Nsd2, Lrrk1, Esrra, Scrn1,
Cldn3, Amer1, Usp32, FAM90A19, Cilp, Abcc9, Ldb3, Pip4k2a, Slc22a13, Rock1, Mad2l2, Efna4, Cdkn2d, Lcn10, Arf1, Fyb2, Trmt2a, Galnt1, Lsm12, Ucp1, Elovl2, Rem2, Mea1, Tepsin, Wnt4,
SUPT20HL2, Napsa, Nherf2, Vsx1, Lrfn4, Dock1, Pfn3, Or10a2, Trpv4, Mier2, Tgm1, Zfp775, Pdxk, Dhrs7c, Slc6a8, Tpm3, Anxa6, Tank, Ppp6r3, Spaca4, Ubr1, Abcc10, Sec16a, Dph1, Hey2,
Chkb, Kcnj11, Kit, Jam3, Ddx24, Ints2, Dagla, Ppp1r12b, Serping1, Mrpl57, Grk6, Cbx3, Cmtr1, Stard6, Tradd, Cacna1h, Cacnb3, Pcgf5, Trnau1ap, Fuom, Tsku, Exoc7, Tert, Myh11, Slpi,
Ifna7, Mgst2, Begain, Gpr161, Mei1, Ydjc, Drc11l, Col8a2, Dnaaf5, Cdc5l, Entpd3, Slc2a5, Fam89b, Inppl1, Nlrc3, Ccnt2, Ptma, Zfp523, Enpp4, H2al3, Sidt2, Fen1, Scd1, LOC124905743, Gemin5,
Kcnk5, Gdf3, VN1R5, Scrib, Rab42, Hpca, Dus1l, Mettl26, SERPINB3, Ltc4s, Sema6b, Tbc1d14, Tubb2a, C1qa, Pdap1, Dpy19l2, Pitrm1, Ptpru, Nfam1, Snrpf, Jrk, Rab3gap1, Krr1, Tex19.1, Spmip7,
Ppfia1, Klhl1, Acsl6, Dtna, Prxl2b, Alg14, Derl1, Ltf, Slc9a3, Kpna7, Gsc2, Ccs, PNMA6F, Bex4, Notch1, Aamp, Dmrt1, Gmnn, Erich5, LOC107987479, Hps1, Cfap74, Fbxl3, DEFB132, Klhl14,
Mapk8, Tulp3, Nectin2, Smurf2, Mob2, Ephb4, Sulf1, Slc45a1, Or10a3, Slc25a5, Actn3, Agbl2, Tnni2, Depdc1b, Tmem235, Scara5, Mtnr1a, Card10, Apoe, Zfr2, Jsrp1, Ate1, Myo1a, Cxadr, Pidd1,
Slc4a11, Med11, LILRB5, Nrbp2, Dis3, Plpbp, Zscan25, Gprin1, Zfp473, Echs1, Golga4, Sh2b1, Deup1, Naaa, Kcne4, Phactr2, Klhl17, Pdk2, Arhgap45, Sh2d3c, Tas1r2, Bhlhe40, Slc66a1, OR5H15, LY6S,
Col6a5, Llgl2, Maob, Adh7, Entrep1, Kcna1, Magi3, Ssu2, Plin4, Galnt15, Nkd1, Mcm3ap, Avpr1b, Ccdc194, Zc3h7a, Plod1, Mex3c, Endou, Ear3, Pdlim4, Pde4c, Nars2, Scyl2, Irf7, Rpl29,
Ephx1, Lzic, Cdk5rap2, Sumo2, Hyal2, Dusp12, Slc25a23, Nme2, OR7G1, Tmtc2, Rnf44, Smpd1, Dgka, Piwil2, Btbd18, Taf6l, Gjc2, Rnf220, Sppl2b, Gcnt1, Rpl26, Ubr7, Ptch2, Rsph9, B4galnt4,
Ift22, Cfap43, Rassf3, DYNLT1, Rps6kb2, Tpd52l1, OR4A16, Cabp2, Cdk5rap3, Prpsap1, Tmem190, Cilp2, Tedc2, Fbn2, CYP4F2, Zbtb14, Ppp2ca, Arhgap23, Dnajb1, Dnaaf3, Scrn2, Sgpp2, KRTAP10-11, Tdrd5, Stard8,
Fbxo9, Ces1g, Alpk3, Isx, Mtcl1, Gstp1, Uqcr11, Neb, 4933427D14Rik, Arid3b, Nmur2, Tomm40l, Trpm1, Slc36a3, Leng9, Rasgrp1, Lrrc4, Dnajc14, Lin37, Rwdd4a, Ephb2, Obscn, Krt76, Bfsp2, Natd1,
Mn1, Kctd10, Rtl8c, Krt79, Ndrg2, Eda, Dennd5a, Sh3d19, Zfx, Pi15, Jhy, Abcc5, Stambpl1, Wdr83os, Sh2d1b1, Nemf, Chrnb4, Sbf2, Hmx1, Cep55, Fabp2, Atp6v1c1, Amn, Ak2, Nacc1,
Cimip2a, Pkd1l2, Alox12, Greb1, Actr3, Lamb1, Ifngr2, Pald1, Arfgap1, Fank1, Pcdhga9, Nmd3, Ryr1, Ldhb, Or2ag2, Epb41, Sos1, Snap29, Sbspon, LOC112694756, Cdip1, Rmp64, Sbno1, Pdrg1, Arsk,
Rinl, Tmem200a, Ampd2, Ms4a1, Ptpn14, Nrgn, Prrc1, Retnlb, Rem1, Pabpn1l, Prickle2, Stx5a, Phlda2, Sdf2l1, Ldlrad3, Lpin3, Mettl25, Xxylt1, Lrrc14b, Ctdnep1, Tubgcp2, Fgd4, Serpinb9, Arhgdib, Ttyh3,
Pou2f2, Manea, Mapk8ip2, Hlf, Bcap31, Piwil4, Srrm4, Ptpn23, Pebp1, Gfod1, Lrpprc, Man2a2, TRIM22, Slc7a7, Grpel1, Gtf2ird1, Pitx2, ZNF233, CALML5, Mfhas1, Lypd1, Cux1, Dscam, Cldn2, Garem1,
Ankrd16, Mdm2, Hbp1, Ddx59, Bpifa1, Gata4, OR7A17, Bpnt2, L2hgdh, Eno1, Cggbp1, Prlhr, Prss41, Mtfp1, Cryl1, Ccdc185, Evc, CYP4F8, Gpr142, Retreg1, Slc25a47, Inha, Fut4, Pudp, Tppp2,
Gsdma, Kbtbd11, Fkbp2, Ralgps2, Or13d1, Zhx3, Mycn, H2az2, Ldlrad4, H4C15, Pcp4l1, Acr, Atxn7l3b, Cobl, Tnfsf11, Oxct2a, Nopchap1, Sst, Abhd6, Atosb, Morn3, Morc1, Slc35h1, Lmnb2, Syt5,
Yju2, Arpp21, Dmac2l, Msantd5, Bcas1, Tyrp1, Arhgap8, Drc11, Thop1, Cops7a, Slc38a1, Wdr6, Hcrtr1, Adgrb1, Ccdc43, SERPINA1, N4bp1, Smg9, St8sia2, Puf60, Slco4c1, Hspbp1, Cyp1a1, Cdyl2, Raet1e,
Hdac6, Foxn1, Idi2, B3gnt3, Nrarp, Olig2, Ttc34, Sntg2, Gfra1, Timm8b, Clstn1, Gnpda1, Gng2, AKR7L, Hnf1a, Myh14, Rnf112, Cd200r1, Gjd3, Setbp1, KRTAP13-3, Ndel1, Tex35, Pagr1a, Cdk17,
Gnai1, Tonsl, Acadsb, Tdg, Tmub1, Dnase2a, Lhx5, Cemip, Asdurf, Tmem258, Ntn5, Rab15, Npas1, Htr3b, Dnah1, Adamts12, Sncaip, Pnck, Nlrp2, Zfp260, Rpap3, Heca, Ros1, Mvp, Usp12,
Mapk8ip1, Tmem161a, Lsm7, Or4d2, Lrrc3, Gins2, Pnliprp2, Cxcl14, Or10g3, Trp53rkb, Prrc2c, Arl5a, Trim5, Kcne3, Rap1gap, Mapk7, Zfyve28, Sult2a1, Tacstd2, Isg15, Rab31, Ddb2, Tex44, Wnt5a, Ccdc102a,
LOC102724428, Wdr89, Nudt16, Atp7b, Camk1d, Nif3l1, Kcnc3, Cd55, Rfwd3, Cntfr, Or4c15, Jagn1, Nr1i2, Ilk, Myo1e, Myadml2, Myo18b, Tspan6, Rps14, Smim44, Srf, Slc27a5, KRT6C, Gtpbp3, Myo9b,
Or4b1, Epb41l5, Jkamp, Cryzl1, Mtrf1l, Mettl1, Snx20, Gatad2b, Erbb2, Cngb1, Rfx2, Dennd1a, Fgf1, Blvrb, Mei4, Lpar1, KRTAP5-11, Tinagl1, Homer3, Rnf7, Atp1b2, Foxa3, Mylk2, Scfd2, Faxc,
Slc34a3, Baiap2l2, Timm22, Mall, Serpinb6a, Rasd2, Fam110d, OR2T5, Drd1, B4galt3, Nanos3, SLFN11, Parp14, Ripk2, Dipk1a, Clcn3, Adamtsl4, Prickle4, Ptp4a1, Stum, Arl6ip1, Ckb, A2m, Ap3s1, Gatad1,
Snapc4, Erln, Slc38a12, Ttc39b, Ldah, Ints9, P4ha1, Mospd1, Magea10, Rab11fip4, Eps15l1, Ect2l, Pdia5, Cdkn2aip, Shmt2, Pcna, Resp18, Kbtbd3, Lcn12, Galnt14, 6430548M08Rik, Rps6ka1, Ncoa6, Hsf4, Tgm2,
CYP3A5, Ccdc9, Sgta, Nup160, Stard5, Zfand3, Dop1b, Nfilz, Golm2, Kcnv1, Ovol1, Rsph6a, Dand5, Atp2b4, Or52a5, Rbm5, Vps36, Clcf1, Arhgef28, Fam89a, Mmp28, Tmem17, Esrrg, Cmtm1, Pi16,
CLEC4C, Dnajb12, Lefty1, PRR23B, Lgals3, Pygb, Rexo2, Psmb2, Ppp3ca, S1pr4, Lrrc63, Arhgap9, Eif4e1b, Cpm, Ankrd44, Vma22, Fbxl15, Ephx3, Pitx3, Nhej1, Pdf, Rin2, Igfbp1, Cnmd, Aldh18a1,
Actn4, Cdh15, Garem2, Bmpr1b, Ctrl, Crtc1, Tlx2, Psma2, ZNF429, Itgb5, Ogfr, Rbmxl1, Dynll1, Pde4dip, Sh3bp1, Phactr1, Egr4, Prxl2c, Fbxw20, Fbxo2, Lin28b, Oat, Ddx4, Nppa, Mboat2,
Pgap3, Vangl1, Surf1, Layn, Akap1, Kantr, Zyx, Gsk3a, Txnrd2, Skap1, Fam149b, Tmc6, Nudt12, Rasl10b, Xbp1, Sost, Fyco1, Capstert, Chia1, Klhdc4, Lama1, FCGR2C, Kank2, Igf1, Hmcn2,
Echdc2, Nhlrc4, Imp4, Trim45, Cox14, Osbp2, Brd7, Ptgfr, Ogfod1, Pgrmc2, Rhbdl1, Cpne2, Ccr9, Lin7c, Bpi, Itprip, Afmid, Ndnf, Zfp787, Tmem179b, Ptk2b, Ago1, Gzmb

Gene list: GLI2
